Set: Nerve - Tibial Female 40-49
Species: Homo sapiens
Database: Enrichr library GTEx Tissues V8 2023
Set type: genes expressed above or below average in a tissue or tissue sample
Resource: https://gtexportal.org/home/

Up-regulated or higher (100):
ABCA10 PRICKLE1 MICALL2 THSD7A ANGPTL7 EBF2 FIGN ABCA8 TMPRSS5 KANK4 GJC3 ENTPD2 FOXD2 TMEM215 DCLK3 IL17B PMP22 APOD CLCN2 DRP2 PRX ITGA6 SCN7A OTUD7B ARHGAP19
SPTBN5 EGFL8 HSPA12A NCMAP FOXD1 PTPRU ARHGAP39 EPB41L2 SORCS1 FOXD3 MPZ PAPLN SEMA3B OR2AT4 GAS2L3 KIF19 TLDC2 OR6B2 SMCO3 KCNK12 FMNL3 CDH19 EGR2 EMILIN3 LCTL
CASKIN2 SEMA5A PTPDC1 PRRG3 OR6B3 AFAP1L2 CLDN19 CLDN20 GLI1 BIRC7 PLEKHG7 ST6GALNAC2 PLEKHA4 DHH MIA WNT6 FGFBP2 USP53 PRIMA1 INF2 SHC4 IL9 CDO1 LMTK1 SBSPON
LGI4 NEK1 SLC2A1 LGI2 EXTL1 SEMA4C CNTF ITGB8 BMP8B SH3TC2 SLC25A48 ARHGEF10 CDH7 SECISBP2L RTKN ZDHHC8 NGFR COL28A1 MAPK8IP1 EHBP1 VIT MATN3 BEST1 PLLP SFRP5
